# ent-copalyl diphosphate synthase activity

Organism: Arabidopsis thaliana
Source: Gene Ontology annotations
Aspect: molecular function
Evidence codes: EXP inferred from experiment; IDA direct assay; IEA electronic annotation; IMP mutant phenotype

Catalysis of the reaction: all-trans-geranylgeranyl diphosphate = ent-copalyl diphosphate.

Genes annotated directly (1):
- GA1 (Terpenoid cyclases/Protein prenyltransferases superfamily protein): enables, IDA PMID:17384166; EXP PMID:17457817; EXP PMID:20430888; IDA PMID:7994182; 2 more

Identifier: GO:0009905
Parent terms: is a intramolecular lyase activity
